Organism: Mus musculus
Source: Gene Ontology annotations
Aspect: cellular component
Evidence codes: IEA electronic annotation; ISO sequence orthology; ISS sequence or structural similarity

Genes annotated directly (5):
- Penk (preproenkephalin): located in, ISO; IEA
- Chrm2 (cholinergic receptor, muscarinic 2, cardiac): located in, ISO
- Arfgef2 (ARF guanine nucleotide exchange factor 2): located in, ISS; ISO; IEA
- Slc4a8 (solute carrier family 4 (anion exchanger), member 8): located in, ISO; IEA
- Ntsr1 (neurotensin receptor 1): located in, ISO; IEA

Further genes annotated to more specific terms (4):
- Igsf9b (immunoglobulin superfamily, member 9B)
- Iqsec3 (IQ motif and Sec7 domain 3)
- Mkln1 (muskelin 1, intracellular mediator containing kelch motifs)
- Septin11 (septin 11)

GO term: symmetric synapse
A synapse that lacks an electron dense postsynaptic specialization. In vertebtrates, these occur primarily on dendrite shafts and neuronal cell bodies and involve persynapses containing clusters of predominantly flattened or elongated vesicles and are typically inhibitory.
Identifier: GO:0032280
Synonyms: Gray's type II synapse
Parent terms: is a neuron to neuron synapse
Child terms with annotated genes: postsynaptic specialization of symmetric synapse (4)
